Tmppe
Mus musculus, miEAA, NPInter mature

microRNAs (5):
- mmu-miR-1961
- mmu-miR-200b-3p
- mmu-miR-200c-3p
- mmu-miR-429-3p
- mmu-miR-98-5p
